Organism: Drosophila melanogaster
Source: FlyEnrichr library GO Biological Process GeneRIF Predicted zscore
Set type: genes predicted for the term from their co-expression with genes already linked to it

Genes (18):
- asl (asterless)
- Bub3 (Bub3)
- Caf1-55 (Chromatin assembly factor 1, p55 subunit)
- Cap-D2 (CAP-D2 condensin subunit)
- Cep135 (Centrosomal protein 135kDa)
- Chro (Chromator)
- CoRest (CoRest)
- egg (eggless)
- Incenp (Inner centromere protein)
- Klp67A (Kinesin-like protein at 67A)
- pch2 (pachytene checkpoint 2)
- polo (polo)
- Prp40 (pre-mRNA processing factor 40)
- pzg (putzig)
- rept (reptin)
- Uba2 (Ubiquitin-like activating enzyme 2)
- wls (wntless)
- XNP (XNP)

Gene list: pre-miRNA processing (GO:0031054)
